Organism: Homo sapiens
Source: Enrichr library Rummagene signatures
Set type: gene sets mined from supplementary tables of open-access papers
Resource: https://rummagene.com/

Labelled down (208):
STAT4, MFN1, USP53, TIMM9, RFFL, ZRANB2, OTUD7A, NSD1, EFNA1, MAP4K2, SIRAL2, CEP97, MAPK8, FLYWCH1, ESR2, RIC3, ODF2L, MS4A1, NEK7, FCHO1, N4BP2L1, ATP9A, TPRG1, IFNG, TRIB2,
AGAP2, ARHGAP12, TNIK, PDE4D, FBXO44, BEND4, H4C8, CSNK1G3, ZNF48, KLRC4-KLRK1, PAIP2B, KLRK1, KCNA3, TXK, ALS2, SAMD12, IDE, GRAP, ARAP2, ELP2, SLC7A6, MTO1, LBH, ABLIM1, CD99L2,
RPRD2, CHD7, H4C5, TBC1D2B, DLG5, MGAT4A, GPR155, RASA2, ATRX, GALM, ORMDL1, DNAJA4, IKZF1, DDX12P, KLHL6, TSPAN14, C1S, PDHA1, RBMS1, PYHIN1, CLEC2D, JADE1, TRAPPC10, PHF19, AFDN,
HSPA8, IL18R1, CHIC1, IGF1R, OGT, NMT1, H4C14, CD6, RIF1, NUMA1, H4C9, ANAPC1, ATP2B4, ZFYVE28, NECTIN3, PLXDC1, FAM241B, PSME4, SPEF2, PRRT2, NUAK1, JADE2, H4C12, LNPEP, ATAD1,
SMPD4, ZNF541, PDE4DIP, FGF9, ATM, UGT8, SLC25A12, UBE2D2, GRAPL, BCL11B, FNBP1, NCAPH, CBX7, H4C4, SGTB, NIPAL3, PTPRB, NKRF, ADD2, PTCD3, MIER1, SNED1, FOXJ3, ABCB1, COL19A1,
KLHL25, SCYL3, CAMK4, BRWD1, MID2, DDX11, RYK, KLF6, MTAP, MAP3K9, SPIN4, GNB1L, NKTR, H4C2, PIK3CA, SGPP2, IL16, CDC14A, H4C1, NDRG4, FOXP1, MRPS25, TTC39C, DDX31, PRKACB,
H4C15, AFF3, GDPD5, H4C3, ZSCAN25, CEP290, DHRS13, DOCK9, DHX36, SRPK1, PASK, ZDHHC23, DNAJC30, HSPA4, BTBD9, CACYBP, H4C13, DDX11L8, ASS1, TNRC6B, SCML4, MPZL3, USP35, PLCXD2, H4C6,
RORA, LY9, MRTFA, DLG3, ZNF780A, EML4, MNDA, NFATC2, MTA3, CD19, HBS1L, FLVCR1, FCSK, ZNF496, NKD1, H4C11, CNOT6L, COLGALT2, ELAPOR2, EPHA4, PTPRK, H4C16, STK4, DUSP16, RANGAP1,
WWP1, NYNRIN, NUDCD2, DIS3, GFOD1, TBL1XR1, POLR3E, IL13

Gene set: PMC4182888-12864 2014 6490 MOESM15 ESM.xlsx-down-mRNA-Unnamed 6
Study: PMC4182888
